Zkscan7 (zinc finger with KRAB and SCAN domains 7)
Mus musculus, DoRothEA, low-confidence levels D and E

Confidence scale: A (highest, curated) to E (lowest, predicted from motifs or co-expression)

Confidence E, positive mode of regulation (154):
1700003E16Rik, Aaas, Aars2, Aasdh, Abcc10, Acad10, Acad12, Acbd6, Ap4b1, Bbs10, Borcs8, C2cd5, C330018D20Rik, Cad, Ccdc89, Cdk20, Cdpf1, Cep41, Cetn3, Chchd2l2, Clba1, Cnpy4, Dffb, Dhfr, Efcab7,
Elac1, Eri2, Etfbkmt, Extl2, Faim, Faiml, Fam217b, Ferry3, Fpgt, Frs3, Galt, Gemin6, Gin1, Gmppa, Gpx8, Heatr6, Hemk1, Hemk2, Hfe, Hltf, Ift56, Ift80, Irak1bp1, Itfg2, Jrkl,
Kbtbd6, Kbtbd7, Kdm8, Khdc1a, Khdc1b, Khdc1c, Kin, Map3k12, Mcmdc2, Mettl6, Minpp1, Mks1, Mpi, Mrps14, Mterf1a, Mterf1b, Napepld, Nsun3, Nudt6, Nvl, Ogg1, Osgepl1, Pcnx4, Pcyox1l, Pigv,
Pms1, Poc5, Poglut2, Primpol, Ptcd2, Pus7l, Pycr2, Rad51d, Rad54b, Rbm4b, Rcbtb2, Rfc5, Rnasel, Rpgrip1l, Rslcan18, Rwdd3, Sec22a, Senp8, Skp2, Slc35b4, Slc38a9, Smarcad1, Smug1, Spin2d, Spin2e,
Spin2f, Spin2g, Ssty1, Ssty2, Supt7l, Tamm41, Tars2, Tctn1, Tefm, Tfcp2, Them4, Thnsl1, Tigd2, Tirap, Tmco6, Tmem218, Tmem260, Tmem42, Tram1l1, Trim68, Trmt13, Trmt1l, Ttc14, Ttc5, Wdr5b,
Xpo1, Zfp182, Zfp239, Zfp280d, Zfp334, Zfp37, Zfp512, Zfp518a, Zfp59, Zfp60, Zfp607a, Zfp607b, Zfp62, Zfp623, Zfp626, Zfp691, Zfp78, Zfp82, Zfp850, Zfp872, Zfp90, Zfp941, Zfy1, Zfy2, Zkscan3,
Zkscan4, Zkscan6, Zscan20, Zscan26
